# Sciatica

Organism: Homo sapiens
Source: Harmonizome dataset DisGeNET Gene-Phenotype Associations
Set type: phenotype
Association: gene-phenotype associations curated from genetic association studies
Measurement: genetic association by data aggregation from genome-wide association and other genetic association studies

Pain in the lower back and hip radiating in the distribution of the sciatic nerve. (Human Phenotype Ontology, HP_0011868)

Genes (22):
LBP, AIMP2, POLDIP2, GRAP2, MAPK1, RANBP2, COL9A2, TRPC3, MCF2L2, MAPK14, TNF, BLOC1S2, IL6, NGF, CRK, AHSA1, COL9A3, RNF19A, DCT, DPEP1, COMT, TNFRSF1B

Link: https://www.disgenet.org/browser/0/1/0/C0036396
